# MP:0000065 abnormal bone marrow cavity morphology

Organism: Mus musculus
Source: Enrichr library MGI Mammalian Phenotype 2017
Set type: genes associated with a phenotype

Genes (18):
- Ackr1 (atypical chemokine receptor 1)
- Clcn7 (chloride channel, voltage-sensitive 7)
- Col11a1 (collagen, type XI, alpha 1)
- Col2a1 (collagen, type II, alpha 1)
- Csf1 (colony stimulating factor 1 (macrophage))
- Ctsk (cathepsin K)
- Fos (Fos proto-oncogene, AP-1 transcription factor subunit)
- Hbb (hemoglobin beta chain complex)
- Hivep3 (human immunodeficiency virus type I enhancer binding protein 3)
- Hspg2 (perlecan (heparan sulfate proteoglycan 2))
- Igf2 (insulin-like growth factor 2)
- Lrrk1 (leucine-rich repeat kinase 1)
- Ncor2 (nuclear receptor co-repressor 2)
- Nlrp3 (NLR family, pyrin domain containing 3)
- Pkd1 (polycystin 1, transient receptor potential channel interacting)
- Runx2 (runt related transcription factor 2)
- Slc37a4 (solute carrier family 37 (glucose-6-phosphate transporter), member 4)
- Tcirg1 (T cell, immune regulator 1, ATPase, H+ transporting, lysosomal V0 protein A3)
